# BDP1

Organism: Homo sapiens
Source: Harmonizome dataset Pathway Commons Protein-Protein Interactions
Set type: interacting protein
Association: protein-protein associations from low-throughput or high-throughput protein-protein interaction data
Measurement: association by data aggregation

B double prime 1, subunit of RNA polymerase III transcription initiation factor IIIB. The product of this gene is a subunit of the TFIIIB transcription initiation complex, which recruits RNA polymerase III to target promoters in order to initiate transcription. The encoded protein localizes to concentrated aggregates in the nucleus, and is required for transcription from all three types of polymerase III promoters. It is phosphorylated by casein kinase II during mitosis, resulting in its release from chromatin and suppression of polymerase III transcription. [provided by RefSeq, Jul 2008] (NCBI Entrez Gene Database, 55814)

Genes (6):
- CSNK2A1 (casein kinase 2 alpha 1)
- PKP2 (plakophilin 2)
- POLR3A (RNA polymerase III subunit A)
- POLR3F (RNA polymerase III subunit F)
- RB1 (RB transcriptional corepressor 1)
- ZBTB43 (zinc finger and BTB domain containing 43)

Link: http://www.ncbi.nlm.nih.gov/gene/55814
